Organism: Drosophila melanogaster
Source: Gene Ontology annotations
Aspect: molecular function
Evidence codes: IEA electronic annotation

Genes annotated directly (2):
- Dop1R2: enables, IEA
- Octbeta1R: enables, IEA

GO term: adrenergic receptor activity
Combining with epinephrine or norepinephrine and transmitting the signal across the membrane by activating the alpha-subunit of an associated heterotrimeric G-protein complex.
Identifier: GO:0004935
Synonyms: adrenoceptor activity
Parent terms: is a G protein-coupled amine receptor activity
